Organism: Homo sapiens
Source: Human Phenotype Ontology gene annotations

Genes with this phenotype in their diseases (16):
- CDON (cell adhesion associated, oncogene regulated): Microform holoprosencephaly (ORPHA:280200, very frequent)
- CRIPTO (cripto, EGF-CFC family member): Microform holoprosencephaly (ORPHA:280200, very frequent)
- DISP1 (dispatched RND transporter family member 1): Microform holoprosencephaly (ORPHA:280200, very frequent)
- DLL1 (delta like canonical Notch ligand 1): Microform holoprosencephaly (ORPHA:280200, very frequent)
- FGF8 (fibroblast growth factor 8): Microform holoprosencephaly (ORPHA:280200, very frequent)
- FGFR1 (fibroblast growth factor receptor 1): Microform holoprosencephaly (ORPHA:280200, very frequent)
- FOXH1 (forkhead box H1): Microform holoprosencephaly (ORPHA:280200, very frequent)
- GAS1 (growth arrest specific 1): Microform holoprosencephaly (ORPHA:280200, very frequent)
- GLI2 (GLI family zinc finger 2): Microform holoprosencephaly (ORPHA:280200, very frequent)
- NODAL (nodal growth differentiation factor): Microform holoprosencephaly (ORPHA:280200, very frequent)
- PTCH1 (patched 1): Microform holoprosencephaly (ORPHA:280200, very frequent)
- SHH (sonic hedgehog signaling molecule): Microform holoprosencephaly (ORPHA:280200, very frequent); solitary median maxillary central incisor syndrome (OMIM:147250, 9/14)
- SIX3 (SIX homeobox 3): Microform holoprosencephaly (ORPHA:280200, very frequent)
- SUFU (SUFU negative regulator of hedgehog signaling): Microform holoprosencephaly (ORPHA:280200, very frequent)
- TGIF1 (TGFB induced factor homeobox 1): Microform holoprosencephaly (ORPHA:280200, very frequent)
- ZIC2 (Zic family zinc finger 2): Microform holoprosencephaly (ORPHA:280200, very frequent)

Phenotype: Midnasal stenosis
Abnormal narrowing (stenosis) of the midnasal cavity, i.e., of the middle nasal meatus, which in neonates can cause respiratory distress.
Identifier: HP:0010644
Synonyms: Midnasal atresia or stenosis
Parent terms: is a Abnormality of the midnasal cavity
